Organism: Caenorhabditis elegans
Source: WormEnrichr library Phenotypes WormBase 2018
Set type: genes associated with a phenotype

Genes (18):
bltp-3B, cat-4, egg-6, F59G1.10, F59G1.12, F59G1.13, F59G1.4, fat-2, grh-1, let-4, lin-14, lin-4, pst-1, rbd-1, sec-23, sym-1, T25C12.11, T25C12.12

Gene list: cuticle development variant WBPhenotype:0000201
